PMC9675452-jciinsight-7-162101-s237.xlsx-DEGs-Rh Zhu Hipp Term-v-Pre Down
Homo sapiens, Enrichr library Rummagene signatures

Study: PMC9675452
Set type: gene sets mined from supplementary tables of open-access papers
Resource: https://rummagene.com/

Labelled down (261):
ACAT2, ADNP, AGO4, AGTPBP1, AHNAK2, AKAP6, AMER1, ANKIB1, ANKRD50, AP3M1, ARHGAP28, ARL4C, ARSB, ASPM, ASXL3, ATP8A2, AZIN1, B3GNT5, BACH2, BRD10, BUB1B, CACNG4, CASK, CC2D2A, CCDC112,
CCDC88A, CCNH, CCP110, CDC20B, CDH2, CDK1, CENPF, CEP43, CFAP43, CFAP91, CGGBP1, CHL1, CHML, CHODL, CLK1, CNOT6, COL12A1, CPNE4, CRMP1, CSRNP3, CSRP2, CXCR4, DAAM1, DACT1, DCC,
DCX, DDX6, DGKI, DIMT1, DLX2, DNAH11, DNAH12, DNALI1, DOCK7, DOK4, DPYSL3, DPYSL5, DUSP4, DYRK2, EEF1A1, EEF1A1P5, EIF4EBP2, EIF4G2, ELAVL2, ENAH, EPHA3, EPHA5, EPHB2, ETNK2, EZH2,
FAM107B, FAM117B, FAT4, FBXO30, FCHSD2, FER, FNBP1L, FOXJ1, FRMD3, GAP43, GAREM1, GAS2L3, GCNT2, GFRA1, GLRA2, GNG2, GNPTAB, GPR153, GPR161, HAS2, HCN4, HDAC2, HMGCR, HMGCS1, HSDL1,
IDH1, IGSF3, IGSF9, INTS8, IQGAP2, ISLR2, IVNS1ABP, JAZF1, JPT1, KCNK10, KCTD7, KIAA0319, KIAA0408, KIDINS220, KIF2A, KLF12, KLF7, KLHDC8A, KLHL23, KLHL9, LBR, LIN7C, LMNB1, LRRC55, LRRN3,
MAP1B, MAPK8, MARCKSL1, MATCAP2, MEIS2, MEX3A, MKI67, MLLT11, MTCL3, MTSS1, N4BP2, NEO1, NETO2, NEXMIF, NFE2L3, NFIB, NKAIN1, NPNT, NR4A3, NRAS, NREP, NRP1, NSG1, NTS, NYNRIN,
OXSR1, PAK5, PANX1, PBRM1, PBX1, PCDHGC4, PDE10A, PDIK1L, PGGHG, PGM3, PHF6, PKIA, PLXNC1, PPIP5K2, PPP1R14C, PRC1, PRSS12, PTPRO, PTPRZ1, PYGO1, R3HDM1, RAB3B, RAI14, RALGPS1, RBMX,
REEP1, REV3L, RFX7, RGS17, RND3, RNF144A, RNF152, RNF2, ROBO1, RPS20, RUFY3, RUNX1T1, SBF2, SCN3A, SCN9A, SEPTIN11, SERTAD4, SESTD1, SETBP1, SH3GLB1, SHISA2, SHTN1, SLC18A3, SLC38A2, SLC39A6,
SLC44A5, SLCO2A1, SLCO5A1, SNCAIP, SOCS2, SOWAHC, SOX11, SOX12, SOX4, SPIN1, SRGAP1, SRSF6, ST6GAL2, ST8SIA2, ST8SIA4, STMN1, STMN2, SWT1, SYT14, SYT4, SYT6, TAB3, TCF4, THBS1, TIA1,
TKTL1, TMEM131L, TMSB15A, TNC, TNKS2, TNPO1, TOP2A, TOP2B, TRIM13, TRIM2, TRIM36, TRIM67, TTC28, TUBB2B, TUBB3, TUG1, TUSC3, UBTD2, USP34, USP49, VASH2, VCAN, VEPH1, XPR1, ZDHHC2,
ZEB2, ZFP90, ZNF292, ZNF471, ZNF486, ZNF506, ZNF679, ZNF704, ZNF711, ZNF722, ZNF735
